Organism: Homo sapiens
Source: DoRothEA, low-confidence levels D and E
Confidence scale: A (highest, curated) to E (lowest, predicted from motifs or co-expression)

Confidence E, positive mode of regulation (410):
AADAC, ABCG8, ADD3, ADGRG3, ADH7, AGO1, AHCYL1, AK3, AKR1C2, ALDH8A1, AMTN, ANGPT2, ANKRD11, ANXA2, AP3S2, APBA2, APOL6, AQP7, ARHGEF3, ARPC4, ARPC4-TTLL3, ATAD2B, ATMIN, ATP2B3, ATRAID,
ATXN2L, AUTS2, B3GNT4, BAAT, BBS2, BCAS1, BEND7, BLTP1, BOD1L1, BSPRY, BTD, C14orf39, C1QTNF7, C21orf91, C9orf72, CA1, CAB39L, CABCOCO1, CACNA1A, CACNA1C, CALB1, CC2D2B, CCDC157, CCDC30, CCDC6,
CCDC62, CCDC88C, CCL8, CCM2L, CCPG1, CD22, CDH17, CDIN1, CDR2L, CELF2, CEP85L, CFAP61, CFAP70, CHD9, CHLSN, CLDN34, CLEC6A, CLIC2, CLRN1, CLRN3, CNTNAP4, COL27A1, COL4A6, COQ8B, CRY2,
CRYZL1, CSAD, CSMD3, CYLD, CYP4X1, DAB1, DCANP1, DCTN6, DDX39A, DECR1, DENND3, DHH, DLGAP1, DMAP1, DNAH11, DNAH8, DNAJB7, DNAJC6, DOCK9, DONSON, DPP10, DPY19L3, DRGX, DST, EIF2B1,
EIF4G2, ELF2, ELMO2, ELP1, ENY2, EPAS1, EPB41, EPX, ERBB3, ERCC5, EXOC4, EYA2, FAHD2B, FAM135A, FAM228B, FAT3, FBXL7, FDCSP, FIP1L1, FKBP15, FLT1, FMN1, FOXD4L5, FOXR2, FURIN,
FXN, FYCO1, GABARAP, GABRA2, GALE, GALNT14, GBP2, GDF5, GGTLC1, GHR, GJB3, GLG1, GOLGA8O, GOLGA8R, GPRC6A, GTSE1, GUCY2F, GYG1, H1-1, H2AC8, H3-3B, HESX1, HHLA1, HNRNPC, HNRNPK,
HPD, HPR, HSH2D, ICE2, IDH3A, IFT43, IGSF1, INSIG2, INSM2, IPO13, IQSEC2, ITGAE, ITGB1, KCND2, KCNIP4, KCTD16, KIAA2013, KLRG2, KRT80, KRTAP29-1, KRTAP4-1, LCORL, LIG4, LIPC, LMO7DN,
LMTK1, LNX1, LPAR4, LRRC8D, LSM12, LUM, LYRM7, MAGI3, MAP3K19, MCC, MED19, MEP1B, MEPE, MITF, MLIP, MLXIPL, MOGS, MOSPD2, MPC1L, MPDZ, MPV17, MROH8, MRRF, MTHFS, MTMR1,
MTMR10, MTSS1, MTUS1, MYBBP1A, MYCT1, MYL4, MYLK4, MYO16, MYO3A, NADK2, NALCN, NBL1, NBPF10, NBPF14, NCAM1, NCF1, NCOA7, NCOR1, NDRG4, NDUFAF5, NEK10, NFS1, NLRC3, NOC4L, NOD2,
NOL4, NOTCH2, NOTCH2NLA, NOXO1, NUCB2, NUP210L, NUP43, OCLN, OMA1, OR10H2, OR12D2, OR1D5, OR1Q1, OR2S2, OR4C15, OR4C16, OR4F16, OR4F21, OR52A5, OR5A1, OR5V1, OSBPL10, OSCAR, PCDH18, PCSK2,
PDE5A, PDE8A, PDGFRA, PHACTR2, PHF21A, PHKG1, PICK1, PIK3C2A, PLAGL1, PLEKHM1, PLEKHO2, PLVAP, POLR2K, PPME1, PRDM11, PRMT8, PRR5L, PRXL2C, PSME4, PTH, PTK2, PTN, PUM1, R3HDM2, RAB11FIP5,
RADX, RALGAPB, RASEF, RASGRF1, RBM25, RECK, RHEBL1, RIMS1, RMDN2, RMI1, RNF125, RNLS, RP1L1, RPGR, RPGRIP1L, RPUSD2, RTTN, S100PBP, S1PR2, SCOC, SDHAF3, SEC14L1, SEC23A, SEC31A, SENP1,
SENP6, SERPINB2, SERPINB9, SESN1, SET, SFMBT2, SGK2, SHOC2, SIPA1L1, SLC15A5, SLC16A3, SLC19A1, SLC25A27, SLC35E2A, SLC35E2B, SLC41A3, SLC5A10, SLC6A11, SLC6A2, SMAD1, SMARCA2, SMIM9, SNRK, SNX12, SORT1,
SPATA12, SPATA20, SPIDR, SPRING1, SPRR2A, SPRR2D, SPRR2E, SPRR2F, SRC, SRSF3, ST3GAL5, STARD13, STEAP1, STEAP1B, STON2, SYNPR, SYS1, SYT16, TADA2A, TAFA1, TAOK1, TAOK2, TAOK3, TAS2R3, TASOR,
TDRD3, TENT5A, TGFBR1, TGFBR3L, TGS1, TIMP2, TJP1, TMEM230, TMEM263, TMEM91, TNFRSF8, TNFSF15, TNRC6B, TOMM70, TP53RK, TPD52, TRDMT1, TRIM49, TRIM49C, TSGA10, TSHR, TSPAN8, TTC39A, TYRP1, UCP2,
UGP2, UGT2B4, USP11, UTP6, VAPB, VPREB3, VPS13A, VPS13C, VSTM5, WDFY4, WDR1, WDR3, WDR81, WDR90, YIPF4, ZBED8L, ZBTB7B, ZC3H12C, ZC3H14, ZC3H18, ZC3H7A, ZFHX2, ZFYVE16, ZFYVE26, ZHX3,
ZNF157, ZNF365, ZNF432, ZNF543, ZNF585A, ZNF770, ZNHIT2, ZNRF4, ZSCAN5A, ZXDC

Transcription factor: ISL2 (ISL LIM homeobox 2)
